Organism: Mus musculus
Source: Gene Ontology annotations
Aspect: molecular function
Evidence codes: IBA biological aspect of ancestor; IDA direct assay; IEA electronic annotation; IGI genetic interaction; IMP mutant phenotype; ISO sequence orthology; ISS sequence or structural similarity; NAS non-traceable author statement; TAS traceable author statement

Genes annotated directly (19):
- Hdac3: contributes to, ISO | enables, TAS PMID:12711221; IMP PMID:15832170; IDA PMID:17464331; IDA PMID:30279482; 3 more
- Sirt4 (sirtuin 4): enables, IBA
- Mta2 (metastasis-associated gene family, member 2): enables, IDA PMID:10444591
- Hdac5: enables, IDA PMID:10640276; TAS PMID:12711221; IDA PMID:9891014; IEA; 2 more
- Hdac6: enables, IDA PMID:11689694; IMP PMID:24882211; IDA PMID:9891014; ISO; 1 more
- Mier2 (MIER family member 2): contributes to, ISO
- Sirt1 (sirtuin 1): enables, IEA; ISO
- Hdac1: enables, IDA PMID:10615135; IDA PMID:21960634; IDA PMID:30279482; TAS; 3 more
- Sirt2 (sirtuin 2): enables, IMP PMID:24334550; ISS; IEA; ISO
- Hdac8: enables, TAS PMID:12711221; IEA; ISS; IBA; 1 more
- Hdac9: enables, TAS PMID:12711221; ISO
- Mier1 (MEIR1 treanscription regulator): contributes to, IEA; ISO
- Hdac2: enables, TAS PMID:12711221; IDA PMID:12975471; IGI with Hopx PMID:12975471; IDA PMID:15226430; 5 more
- Hdac10: enables, ISO; ISO PMID:11677242
- Hdac11: enables, TAS PMID:12711221; IEA; IBA
- Suds3 (suppressor of defective silencing 3 homolog (S. cerevisiae)): contributes to, ISS; IEA; ISO
- Hdac7: enables, IDA PMID:10640276; TAS PMID:12711221; IEA; IBA
- Atxn3 (ataxin 3): contributes to, ISO
- Hdac4: enables, IEA; ISO; IBA

Shown not to apply (1):
- Hdac9 : enables, TAS PMID:11390982

Complexes and other annotated entities (3):
- SIN3B histone deacetylase complex: enables, NAS PMID:22984288
- SIN3A histone deacetylase complex, ES cell-specific variant: enables, NAS PMID:22984288
- SIN3A histone deacetylase complex: enables, NAS PMID:22984288

Further genes annotated to more specific terms (4):
- Sirt6 (sirtuin 6)
- Sirt7 (sirtuin 7)
- Sirt5 (sirtuin 5)
- Sirt3 (sirtuin 3)

GO term: histone deacetylase activity
Removal of an acetyl group from a lysine residue in a histone.
Identifier: GO:0004407
Synonyms: histone deacetylase activity (NAD-independent)
Parent terms: is a protein lysine deacetylase activity; is a histone modifying activity
Child terms with annotated genes: histone deacetylase activity, NAD-dependent (6); histone H3K deacetylase activity (5); histone H4K deacetylase activity (4); histone deacetylase activity, hydrolytic mechanism (11)
